Organism: Homo sapiens
Source: Alliance of Genome Resources disease annotations
Evidence codes: IAGP association of genotype and phenotype

Associated genes (1):
- KIAA0586 (KIAA0586): implicated, IAGP

Disease: Joubert syndrome 23
A Joubert syndrome characterized by delayed development, abnormal eye movements, and abnormal breathing pattern, and molar tooth sign on brain MRI that has material basis in homozygous or compound heterozygous mutation in the KIAA0586 gene on chromosome 14q23.
Identifier: DOID:0110992
Synonyms: JBTS23
Parent terms: is a Joubert syndrome
